Set: hsa-miR-4646-5p
Species: Homo sapiens
Database: Harmonizome dataset TargetScan Predicted Nonconserved microRNA Targets
Link: http://www.targetscan.org/cgi-bin/targetscan/vert_70/targetscan.cgi?mirg=hsa-miR-4646-5p
Set type: microRNA
Association: target gene-microRNA associations predicted using nonconserved miRNA seed sequences
Measurement: association by computational motif search

Genes (699):
CCDC121 HLA-DQA1 GNG11 PLEKHA5 SIRAL1 CD177 PMM1 PLAT B3GNT9 CERKL C7orf57 NAP1L5 IFT70B PCDHB7 ZMYND12 ZNF630 UNC45B MTHFD1L HAS2 MTFR1L ARHGEF33 TGFBR1 ZNF124 C21orf91 TMEM116
CMTM8 ARL8B ARCN1 CFAP77 CLIP3 SLC60A2 MS4A6A ZZZ3 SEPTIN6 PDE11A PDE8A GREM2 KIF1B CDC23 RFC1 TMEM80 LHFPL5 APOBEC3A APOBEC3B FAM161B FAM220A CYP2E1 COQ10A RNASE7 PCDH15
KRAS ZNF106 COL6A3 ZNF3 SRRM1 CKAP5 NXPH3 DCAF8 CCDC97 FSHR HCCS MOB3C KLF14 CLEC4E GLCCI1 ZNF627 NBAS ENTPD3 IGSF5 ERVFRD-1 OPA1 APLP1 CEP85 KRTAP19-3 USP45
NEDD4 GLT6D1 LAT2 CNGB1 DHRSX CD3G BNC1 ALKAL1 MTR ZNF70 POLM VAPB STOM TAGLN2 RDH10 PITPNB SANBR TNFAIP3 SMYD1 DDX31 FAM110B WNT8B ORMDL2 IL20RB BRI3BP
CARD18 LRRC10B APOOL PACS1 HECTD4 NDUFC2-KCTD14 SYN2 KCNE1 AOX1 CEACAM19 C5AR1 GUCY1B1 ITIH5 CNDP2 TSEN34 PPIL1 VANGL2 AP1M1 DNAJC27 SORD PRELID3A ARPC5L FKBP11 KCTD14 LGALS13
RUNDC1 ATP6V1G2 SLC25A16 GRIPAP1 LYPD5 SEMA3D UBXN2A KLK5 SPRR2E LCE3D TYR SFTPA1 COL4A4 RNF150 CEACAM5 MSTO1 ZXDC VAV3 ABHD4 EFNB2 MED31 SLC30A7 PDE1B KDM5B LRG1
DPYD RBM20 DNMBP PSME3 MANEAL GCK LGALS14 GPC4 NDC1 SLC22A7 TCP10L3 HDDC3 UTP11 NDUFB4 HSD11B1 MTRNR2L5 ADGRF5 ZFP3 SLC16A2 PRKAB2 CFAP70 EPPIN DDX42 STAG1 ADAM29
SEC14L5 KANSL1L SYNPO SLC6A4 SSX5 OXER1 SPIN4 PLEKHG3 IL18BP H2BW2 XPO4 SYNE3 HOXC11 ARHGAP6 SH2D7 MYOF HOXD3 EPHA3 HTR4 DDX5 RBM15B ARB2A SPTLC3 CIMAP3 TEDDM1
PDK3 PRRC1 APOL1 SPRR2B CRTAP ACSS1 APOL2 PURG LDLRAD4 FAXDC2 NEMF MTRR GLT8D1 PPP4R1 FOXN4 SLC28A1 MCMBP CLASP2 CLDN16 IPO5 ALLC SNUPN HS3ST3A1 GPS1 CCT4
ADH1B ANKLE1 C19orf44 ERBB2 TAB3 FSHB BPIFA2 PEX1 RGS16 DRC10 SPATA46 KCNG4 LYN VDR TMED7 KCND1 DNM1L LILRA6 TAF7 ROBO4 POC1B RNF182 ANKRD13A ABHD10 NPTX2
SNX20 GPRIN1 KATNB1 RC3H1 EOLA1 HTR7 UQCRC2 NR3C1 TMEM8B PRCD QKI DYNC2I1 FN1 ARMC8 RXRB FBXW4 GFPT1 TRIM39 ARSD CCSER1 CCDC91 SRPRB TTL CHRNB3 DEDD2
PACS2 DUSP4 PSAPL1 BCCIP DNAJB1 FZD4 JAK1 PBK KCTD13 ST7 SYN1 CD8B DDHD2 MIR1915HG DLX6 TESK2 SPRYD3 CLEC1A CTAGE1 SLC38A1 LHX9 TWF1 SEC14L2 FGFR1OP2 IGFBP4
EMILIN3 KLK13 ADRA2C ZNF547 LARGE1 MCIDAS BMP6 TCAF2 LPCAT2 LGALS9 ZNF813 ST3GAL5 KIAA0232 PEPD CCM2 ZIC5 AK4 NCEH1 XTBD1 SMAD9 GGT5 N4BP2L2 CENPB PTGR3 AGTPBP1
VEGFD MARCHF6 VPS13C KPTN WDR91 DSG1 TBX15 DESI1 LRATD2 MBD2 KRT77 DSN1 NARS1 KLF15 ZNF561 ANAPC7 LDOC1 HEPACAM ADGRG7 OGFOD2 RNF170 SGCZ A4GALT HTR5A ABCA3
ZNF451 SPOCK3 AKT1S1 ANGPTL3 FASTKD2 LRRC40 KCNE3 SFXN5 MAP3K13 ACVRL1 BPTF APPL1 ZNF576 LIN52 APBA1 LDB2 AMN1 ADAM28 HABP2 RO60 SDR39U1 KRTAP10-10 USP42 CNPY3 PGM5
MRPL52 SLAMF6 FLT3 DPH5 ABTB3 STAP2 PKIA LIPA UGGT1 C6orf89 SOCS7 OAS2 ECH1 THAP6 DDX28 HOXA9 EN1 CRY2 TTC39C AGAP1 LGALS9C SPINK7 ATXN3 THUMPD1 COLEC10
MKNK1 GRK6 PLXNB2 GALNS SKA1 TGOLN2 UNG GEM ARL2BP ZDBF2 ACVR1B PLEKHG4B CLTC ZNF285 IPO8 CFDP1 LDAF1 DBT ENKUR LEF1 MUC20 TWIST1 PIP4K2A LANCL1 DCTPP1
FLT4 OSTM1 PRPF38A CPEB2 DMRTB1 SRPK2 AGO3 MAGI3 TYW1 IRX2 SLC28A3 GATC ZNF189 PSTPIP2 ADRA2B SLC26A2 MYH9 ARL4C ADAMTSL5 CDK9 XKR4 TRIM8 KXD1 DNHD1 CDC42EP3
TBC1D30 VMA12 TIFAB TXNL4B ELP1 HLA-DMB ZNF397 NDUFAF4 ALDH1A1 PKHD1 DOK4 FLCN QTMAN PCSK1 PLAUR GRIP2 SLITRK2 TOLLIP TPRG1L GREB1 OTUD1 ARIH1 SLC25A45 ACOXL TGFBR2
NINL RBMXL1 SNRNP25 APC THBD ARHGEF18 PDE3B MYD88 RSPO3 SEC13 ASB3 ARFGEF3 ATXN7L1 YPEL5 CRYBB1 ACSM1 CCR1 HSPA13 CLDN5 KRT73 ATP10A PPP2R5C SCN4A MTMR6 CYP4F3
DEFB132 BAP1 DLX3 VIP XRCC5 WDR31 PSG1 RAB5B C2orf69 DCTN4 P2RY2 CMKLR1 ARMC5 ANK3 GPR75-ASB3 YIPF4 RCAN1 ZNF670 PRMT6 RB1 NDST3 DEFB110 CACNA1H FHL3 KIAA1671
VGLL4 CTNNA1 PCBD1 IVD CXCL5 HMG20A TRIM47 SPATS2 ACER2 CLEC2D RTL10 TMC5 GPAT3 CCDC85A ITGA1 PTBP3 RNF32 CLCC1 ASB16 NCR3LG1 DIRAS3 PDE4DIP FBXO31 GPR180 RBM25
RBMX ARPIN SLC9A9 BRAP SRP72 NOS1 ETS1 SYT14 SLC35E3 PSG8 CKMT1B CFLAR ZFYVE27 TIGAR CLDN18 GNAQ ITPRID1 GJC3 BBX RHOBTB3 SELENOT ZBTB35 RSAD2 DNAJC9 VXN
SDHAF2 RC3H2 LOC100132146 ZNF280A MCL1 SLC25A17 CCDC184 RRH WEE2 MOCS3 LRRTM4 CARHSP1 ENTPD1 MLPH CIAO2B DNAJC14 IFIT5 TNFRSF19 GTSE1 ERP29 ADRB3 ARHGAP18 TRERF1 UBASH3A LRRC37A3
MAP3K19 HSPA6 TRIM54 TRIM34 PRTFDC1 ZNF486 ST6GAL1 ST6GAL2 TMEM260 TMEM65 C14orf119 RIMKLA ZFP41 FCRL5 IFNAR2 SCUBE2 TSC22D1 SOWAHA HTRA3 WDHD1 UNC5CL NSUN4 CD47 PRDM5 NUMBL
NAV2 TMEM176A EHMT1 KLHL30 FHOD3 RARA TIRAP CANX CFTR AMER1 SLC7A11 HOXC13 CADM3 PHF11 IL18RAP NIN VDAC2 DDX52 PLEKHS1 ABHD17C ZNF320 ELK4 OR9Q1 NDUFA7 PATJ
GPATCH2L SLC9C2 EREG CTCFL ZNF2 NCCRP1 NT5M HOXD13 R3HCC1 AGPAT5 PATE2 ETS2 F13A1 TP53INP2 INTS9 VCL CEP57 ZFAND1 CAPG ODF2L SUV39H1 CELF3 FOXRED2 SORCS3 TMCO1
SNIP1 MAML3 TRAK1 UBXN8 NID1 GTF2E1 GDF6 MLYCD SH2D1B ISCA1 RHBDL2 LCLAT1 MPEG1 SLC26A9 RACGAP1 MEGF9 HIC2 LINC02898 ITSN1 MAL2 LDHA CD244 FOXL1 CSAG1
